# Ikzf2 (IKAROS family zinc finger 2)

Organism: Mus musculus
Source: TransmiR v3, ChIP-seq

Level 1: binding at a predicted promoter (52):
mmu-mir-101c, mmu-mir-1192, mmu-mir-12197, mmu-mir-12201, mmu-mir-1231, mmu-mir-138-2, mmu-mir-1931, mmu-mir-1941, mmu-mir-1955, mmu-mir-1962, mmu-mir-219b, mmu-mir-23a, mmu-mir-24-2, mmu-mir-27a, mmu-mir-28a, mmu-mir-3057, mmu-mir-3074-2, mmu-mir-3075, mmu-mir-33, mmu-mir-340, mmu-mir-5103, mmu-mir-5106, mmu-mir-5112, mmu-mir-5124a, mmu-mir-5130,
mmu-mir-5136, mmu-mir-5620, mmu-mir-5621, mmu-mir-6236, mmu-mir-6374, mmu-mir-6917, mmu-mir-6920, mmu-mir-6948, mmu-mir-6955, mmu-mir-6961, mmu-mir-6989, mmu-mir-6994, mmu-mir-6997, mmu-mir-6999, mmu-mir-7037, mmu-mir-7054, mmu-mir-7094-1, mmu-mir-7094-2, mmu-mir-721, mmu-mir-7237, mmu-mir-761, mmu-mir-7666, mmu-mir-7671, mmu-mir-8090, mmu-mir-8107,
mmu-mir-874, mmu-mir-9768

Level 2: binding at a promoter supported by high-throughput data (41):
mmu-mir-6990 mmu-mir-7030 mmu-mir-678 mmu-mir-3473g mmu-mir-322 mmu-mir-6964 mmu-mir-223 mmu-mir-7a-1 mmu-mir-6919 mmu-mir-702 mmu-mir-1b mmu-mir-26a-2 mmu-mir-542 mmu-mir-6926 mmu-mir-6963 mmu-mir-763 mmu-mir-503 mmu-mir-6911 mmu-mir-3569 mmu-mir-3061 mmu-mir-450a-1 mmu-mir-3077 mmu-mir-693 mmu-mir-7676-2 mmu-mir-5114
mmu-mir-126a mmu-mir-6976 mmu-mir-6371 mmu-mir-450b mmu-mir-351 mmu-mir-664 mmu-mir-546 mmu-mir-320 mmu-mir-6998 mmu-mir-6903 mmu-mir-6984 mmu-mir-130a mmu-mir-687 mmu-mir-7235 mmu-mir-6924 mmu-mir-450a-2
